hsa-miR-1290
Homo sapiens, Harmonizome dataset TargetScan Predicted Conserved microRNA Targets

microRNA 1290. microRNAs (miRNAs) are short (20-24 nt) non-coding RNAs that are involved in post-transcriptional regulation of gene expression in multicellular organisms by affecting both the stability and translation of mRNAs. miRNAs are transcribed by RNA polymerase II as part of capped and polyadenylated primary transcripts (pri-miRNAs) that can be either protein-coding or non-coding. The primary transcript is cleaved by the Drosha ribonuclease III enzyme to produce an approximately 70-nt stem-loop precursor miRNA (pre-miRNA), which is further cleaved by the cytoplasmic Dicer ribonuclease to generate the mature miRNA and antisense miRNA star (miRNA*) products. The mature miRNA is incorporated into a RNA-induced silencing complex (RISC), which recognizes target mRNAs through imperfect base pairing with the miRNA and most commonly results in translational inhibition or destabilization of the target mRNA. The RefSeq represents the predicted microRNA stem-loop. [provided by RefSeq, Sep 2009] (NCBI Entrez Gene Database, 100302276)

Link: http://www.targetscan.org/cgi-bin/targetscan/vert_70/targetscan.cgi?mirg=hsa-miR-1290
Set type: microRNA
Association: target gene-microRNA associations predicted using conserved miRNA seed sequences
Measurement: association by computational motif search

Genes (375):
SOCS4, VPS45, NEK11, SLC4A7, SNRK, FAM229B, SPARCL1, ADARB2, WBP2, FXR2, MVB12B, CXorf66, EHHADH, TBL2, MCCC2, HS3ST1, CRTC1, RNF207, NIPAL3, VIRMA, MARCHF3, EN2, ADH1C, GTF2I, KIF13B,
CLHC1, TEDDM1, DGAT1, SEPHS1, NLGN3, SMIM43, BECN1, AGBL5, SLC35E3, SYNPO2, FRMD7, TEAD3, LOC100130357, RNASE11, FAM53C, ARRDC3, LRRTM3, SP2, LIX1, MIA3, BBS9, HACD2, CDC27, PYGO2, STK17A,
CACNG2, DCUN1D5, ENY2, CIZ1, OSBPL6, GALNT13, SCP2, USP49, ANKRD52, TRERF1, RBM17, PLEKHH1, CBLL1, PLCXD3, NCOA2, LRRTM2, IGSF6, UBE2G1, NOTCH1, MTMR4, ATF7IP, GK5, TMEM161B, ZDHHC21, LRFN1,
FRMD6, DYRK1A, SDHC, AVIL, ZNF24, KHDRBS1, SRGAP2, BKGD, NCEH1, TMEM132D, AADACL4, KCNAB1, CTBP1, SLU7, PICALM, DTD2, NIPSNAP2, RASAL2, STAG2, CREBBP, PDS5A, ZNF764, PANK1, ANO1, SFT2D3,
KIF19, CTDSPL, SLC46A3, MUC21, AP3S1, MCU, STK3, OLFML3, SRGAP1, UNC5B, APBB3, ZNF879, EIF4B, FAXC, CBFA2T3, FZD3, SMIM10, PAX2, CHST11, FAM131B, KLHL28, LPP, CHUK, NXPE3, PUS7L,
TMEM242, TCHP, STXBP5L, BPTF, KLF9, GOLGA1, ASB8, GPR82, HNRNPDL, MAGI1, SLAIN2, ARL4C, PTAFR, RNF144A, STEAP4, CDIN1, SAMD8, EVA1A, CAST, FAM168B, ARHGEF26, COL12A1, INSIG2, SCAI, IFT22,
MAP3K20, CDKN2B, FGF2, ANTXR1, ABCC6, LINC01465, NXPH4, SCRN3, NEO1, SREK1, AFF4, PITPNM3, ST8SIA1, ONECUT2, MATR3, NPR3, CT62, COLEC12, AMER1, EME1, ZYG11B, ANKRD50, MBNL2, SLC12A6, ACSL4,
ANKFY1, PDZD2, PPP1CB, UBXN10, ZNF629, C1QTNF2, AGBL3, NR1D1, ESRRB, MARK2, GLIPR1, ASB7, C10orf88, BEND4, SETD6, TNIP1, FMO2, CEP97, TMEM248, THSD7A, FBXO45, NLRC3, PTP4A1, TGFBR3, PCDHB5,
ERC1, ADRA2B, ADGRL2, RTL4, RNF41, SPTSSA, CCDC178, SHISA9, KMT2D, DPP3, SHB, KPNA1, PDE3B, NACC2, PPP2R2C, NUP153, OXNAD1, IMPACT, CNTD1, CWF19L1, APPBP2, ST8SIA4, CFAP91, NFIX, RAB2A,
TAF1, VPS54, BCL7A, AGO1, TAF9B, ZNF396, BRWD3, ZFHX2, OTP, BAIAP2, CPEB2, THAP9, GNRHR, NKAIN2, CLLU1, GARRE1, DCDC2, FGF12, ANK1, MTDH, EPCIP, SPPL3, SIAH3, KRAS, RPS6KB1,
ZNF652, NWD1, HAUS6, TAFA5, ELAVL3, CLMN, FOXA2, KPNB1, TGFB2, TNPO2, PAPOLG, EFNA5, F8, RIMBP2, VDR, MAP3K2, ACVRL1, CYB5B, TMEM135, MRO, BICD2, ATG14, KLHL5, TFAP2B, SAMD4A,
IKZF4, ANAPC16, KCNN3, SEC62, ZBTB44, GSK3B, TMTC3, ANKRD13C, IRF1, FAM13A, HNRNPU, KDM5A, TMEM255A, DCC, ABT1, PACSIN1, ADAMTS4, TNFRSF9, HOXC13, CACNB4, AKAP6, DTL, MARCHF1, FMNL3, PTGR3,
TRAF3, SLC38A4, TMEM182, TAB3, CEP63, CTNND1, COX15, THTPA, CTDSPL2, LPIN2, HELZ, CREB5, DLGAP2, AASS, SRCIN1, DNAJC18, TSHZ2, ACER3, KLHL15, TNRC6B, SIK2, RTKN2, MOB3B, SEC23IP, NFIA,
DIXDC1, ANKH, ACVR2B, BRWD1, TPRG1, RBBP5, CLIC6, FMN1, SETBP1, PI15, EPHA5, LGSN, LRRC8C, ZFHX3, PARVA, MAF, LINC03122, TLL1, PGM2L1, MCTS1, MTMR3, POU2F1, TMEM215, SDK1, PURB,
VPS53, BBX, CREB3L2, MIER3, C21orf91, S1PR2, DCX, SLC31A1, PAG1, TRMT9B, SMAD4, ETV1, CTC1, SEMA6A, SLITRK4, ATXN1, UBE2QL1, ERBB4, BCL2, WBP1L, PHLDA1, INTS6, CBX5, SHISA6, SNX30
